GO term: SMN-Sm protein complex
Species: Xenopus laevis
Database: Gene Ontology annotations
Description: A protein complex formed by the association of several methylated Sm proteins with the SMN complex; the latter contains the survival motor neuron (SMN) protein and at least eight additional integral components, including the Gemin2-8 and unrip proteins; additional proteins, including galectin-1 and galectin-3, are also found in the SMN-SM complex. The SMN-Sm complex is involved in spliceosomal snRNP assembly in the cytoplasm.
Identifier: GO:0034719
Parent terms: is a Sm-like protein family complex; part of cytoplasm
Child terms with annotated genes: SMN complex (6)
Aspect: cellular component
Evidence codes: IEA electronic annotation; ISS sequence or structural similarity

Genes annotated directly (5):
- snrpf.S (small nuclear ribonucleoprotein polypeptide F S homeolog): part of, ISS
- gemin7.L (gem nuclear organelle associated protein 7 L homeolog): part of, IEA
- snrpd3.L (small nuclear ribonucleoprotein D3 polypeptide L homeolog): part of, ISS
- gemin2.S (gem nuclear organelle associated protein 2 S homeolog): part of, ISS
- gemin7.S (gem nuclear organelle associated protein 7 S homeolog): part of, IEA

Further genes annotated to more specific terms (5):
fmr1.L, fmr1.S, gemin4.L, gemin8.L, gemin8.S
